Organism: Homo sapiens
Source: miEAA, NPInter mature

microRNAs (1):
hsa-miR-106a-3p

microRNA set: RP5-1043L13.1
